FLCN (Homo sapiens): relations recorded in curated interaction databases

FLCN interacts with AGAP1 (IntAct/BioGRID) [PMID 28514442, 33961781]; AGAP3 (IntAct/BioGRID) [PMID 28514442, 33961781]; AHNAK (BioGRID) [PMID 28656962]; AHSA1 (BioGRID) [PMID 27353360]; ALDOA (BioGRID) [PMID 28656962]; ALDOB (IntAct/BioGRID) [PMID 24412244]; APP (BioGRID) [PMID 21832049]; BAG3 (BioGRID) [PMID 23824909]; BANP (IntAct/BioGRID) [PMID 28514442, 33961781]; BTBD1 (BioGRID) [PMID 33961781]; BTRC (BioGRID) [PMID 25900982]; CCDC180 (IntAct/BioGRID) [PMID 24412244]; CCT2 (BioGRID) [PMID 27353360]; CCT4 (BioGRID) [PMID 27353360]; CCT7 (BioGRID) [PMID 27353360]; CCT8 (BioGRID) [PMID 27353360]; CDC37 (BioGRID) [PMID 27353360]; CTAG1A (BioGRID) [PMID 33961781]; CTAG1B (BioGRID) [PMID 33961781]; CTAG2 (BioGRID) [PMID 33961781]; CUL3 (BioGRID) [PMID 35563538]; DPEP1 (IntAct/BioGRID) [PMID 28514442, 33961781]; EGLN3 (BioGRID) [PMID 26972000]; ERC1 (BioGRID) [PMID 28656962]; FAM120B (IntAct/BioGRID) [PMID 28514442, 33961781].
FLCN interacts with FBP1 (IntAct/BioGRID) [PMID 24412244]; FBXW11 (BioGRID) [PMID 25332235, 25515538]; FEM1B (BioGRID) [PMID 32941802]; FNIP1 (IntAct/DIP/BioGRID) [PMID 17028174, 18403135, 27353360, 28656962, 33137092]; FNIP2 (IntAct/BioGRID) [PMID 18403135, 25126726, 27353360, 28656962, 33137092]; GABARAP (IntAct/BioGRID) [PMID 20562859, 25126726]; GABARAPL1 (IntAct) [PMID 20562859]; H2AC20 (BioGRID) [PMID 33961781]; H2AC21 (BioGRID) [PMID 33961781]; HEMGN (IntAct/BioGRID) [PMID 24412244]; HIBCH (BioGRID) [PMID 33961781]; HSP90AA1 (BioGRID) [PMID 27353360]; HSPA1A (BioGRID) [PMID 27353360]; HSPA1B (BioGRID) [PMID 27353360]; HSPA7 (BioGRID) [PMID 27353360]; HSPD1 (IntAct/BioGRID) [PMID 30021884]; LAMTOR1 (BioGRID) [PMID 33961781]; LAMTOR3 (IntAct) [PMID 25561175]; LAMTOR4 (BioGRID) [PMID 33961781]; LDLRAD4 (IntAct/BioGRID) [PMID 26186194, 28514442, 33961781]; LRRC25 (BioGRID) [PMID 33961781]; MAP1LC3B (BioGRID) [PMID 25126726]; NANS (IntAct/BioGRID) [PMID 24412244]; NR3C1 (BioGRID) [PMID 31182584]; PGK2 (IntAct/BioGRID) [PMID 28514442, 33961781].
FLCN interacts with PIP4K2C (BioGRID) [PMID 28656962]; POLR3K (BioGRID) [PMID 33961781]; PPP5C (BioGRID) [PMID 27353360]; PRKAA2 (IntAct/BioGRID) [PMID 20562859]; PRKAG1 (IntAct/DIP) [PMID 17028174]; PTGES3 (BioGRID) [PMID 27353360]; RAB10 (BioGRID) [PMID 28656962]; RAB11FIP1 (BioGRID) [PMID 28656962]; RAB12 (BioGRID) [PMID 28656962]; RAB13 (BioGRID) [PMID 28656962]; RAB14 (BioGRID) [PMID 28656962]; RAB18 (BioGRID) [PMID 28656962]; RAB1A (BioGRID) [PMID 28656962]; RAB29 (BioGRID) [PMID 28656962]; RAB2A (BioGRID) [PMID 28656962]; RAB32 (BioGRID) [PMID 28656962]; RAB33B (BioGRID) [PMID 28656962]; RAB34 (BioGRID) [PMID 28656962]; RAB35 (BioGRID) [PMID 28656962]; RAB3B (BioGRID) [PMID 28656962]; RAB3GAP1 (BioGRID) [PMID 28656962]; RAB5C (BioGRID) [PMID 28656962]; RAB7A (BioGRID) [PMID 28656962, 34432599]; RAB7B (BioGRID) [PMID 28656962]; RAB8A (BioGRID) [PMID 28656962].
FLCN interacts with RAB9A (BioGRID) [PMID 28656962]; RABL3 (BioGRID) [PMID 28656962]; RIN1 (BioGRID) [PMID 28656962]; RPL10 (BioGRID) [PMID 27353360]; RRAGA (BioGRID) [PMID 24081491]; RRAGB (BioGRID) [PMID 24081491]; RRAGC (BioGRID) [PMID 24081491]; RRAGD (BioGRID) [PMID 24081491]; SEMA4C (BioGRID) [PMID 33961781]; SF3B1 (BioGRID) [PMID 27353360]; SF3B3 (BioGRID) [PMID 27353360]; STIP1 (BioGRID) [PMID 27353360]; STUB1 (BioGRID) [PMID 27353360]; TGOLN2 (BioGRID) [PMID 35696571]; TMEFF1 (IntAct/BioGRID) [PMID 24412244]; TOP3B (BioGRID) [PMID 35748872]; TP53BP1 (BioGRID) [PMID 22990118]; TSPAN17 (BioGRID) [PMID 35301243]; TSTD2 (IntAct/BioGRID) [PMID 24412244]; TUBA1B (BioGRID) [PMID 28656962]; ULK1 (BioGRID) [PMID 25126726, 36736316]; USP7 (BioGRID) [PMID 33137092]; VTA1 (BioGRID) [PMID 33961781]; WDFY3 (IntAct/BioGRID) [PMID 28514442, 33961781]; WDR77 (BioGRID) [PMID 28656962].
FLCN interacts with YWHAG (IntAct) [PMID 28514442]; YWHAH (IntAct/BioGRID) [PMID 28514442, 33961781]; ZNF609 (IntAct/BioGRID) [PMID 28514442, 33961781].
FLCN is in a complex with FNIP1 (IntAct) [PMID 14681455, 18403135, 24095279, 31672913, 34597140]; FNIP2 (IntAct/CORUM) [PMID 14681455, 18403135, 24095279, 31672913, 34597140].